Organism: Homo sapiens
Source: Enrichr library Jensen COMPARTMENTS (part 1 of 2)
Set type: proteins located in a subcellular compartment
Resource: http://compartments.jensenlab.org/

Genes (3761):
STC1, NUDT9, OLFM4, PLAT, RAB11FIP4, PGD, ENO3, COL5A1, MYL12B, ALDH9A1, SIRPA, RPS27A, LPL, GSTK1, WWP1, CXCL3, FAM209A, EHD1, DLK1, SCRIB, CCL28, FGL2, KRT5, NEDD4L, ITIH1,
PRPS2, VWC2L, BPI, CAPZA1, KRT72, LCK, CABP1, SCGB1D1, IL38, SLC2A4, PARK7, WNT9B, FBLN5, GLO1, DOP1B, SCARB2, SFN, H4C8, CXCL1, CXCL9, COPA, PABPC1L, TUBB1, MAGEF1, GDF2,
CORO1A, CGB1, ANO1, ZSCAN23, S100A8, ABCB1, SEC13, ADAMTSL1, KRT35, FABP3, HADHB, PSME1, HAS3, MFAP1, GDA, FCRL4, FAM20C, DNASE1, FXYD2, ADM, GDI2, SRSF1, H3-3B, UQCR10, DIPK2A,
AOC1, LEP, CST7, SHBG, CTF1, RAP1B, B3GNT2, DDX23, RIPOR1, SLPI, C6orf58, ALDH16A1, HSPA8, MEP1A, SPATA31H1, DEFA4, CHST14, SLC5A5, IL19, PLPP3, CHAD, REEP5, CGB8, MGAT5, ATP4A,
MMP23B, CUL3, AREG, GSTCD, FGB, PPP2CA, PRNP, OAS3, LY75, UBE2V2, SIT1, TTYH3, DAB2, SCARB1, THSD4, THBS4, CTHRC1, DRC9, MMP21, PRKAG3, NEDD4, CRB3, RFXANK, C1QTNF5, IFNAR2,
HAPLN3, H1-5, FAT2, GPR180, DNAJC14, SARS1, SAA4, COL21A1, TRABD2B, IL36RN, ARL2, ADAMTS4, RPL3, KRT6B, KRT31, BMP4, ARPC2, TUBB, DSP, PCSK1, KPNA4, H3C2, AGRN, FGFBP1, ECHDC1,
HGD, GSTO1, BRICD5, CEACAM1, ATP6V0A4, DSCAML1, NEU1, ACY1, SH3BP4, UCN3, HPSE, PRDX5, TIMP3, CCT2, GGTLC3, CDC42BPA, PTP4A1, HSP90B1, TBC1D10A, FCN2, CREB5, TXNDC8, PRH1, SNRPD2, CAPZA2,
TCP1, CTRL, SRP14, CRTAC1, SEMA4G, ALYREF, BPIFB2, GDF11, FLOT2, STEAP4, ACY3, CCL26, INTS11, IFNW1, LAMTOR1, PTGIS, SPARC, TMED10, YWHAH, SERPINB3, IFNA6, APCS, PSMA1, H2AC21, FGR,
RAB27A, KRT85, TMEM192, STAMBP, HS6ST2, WWP2, PRG2, KRT33B, CAPG, PTPRD, BANF1, GALE, C4A, IL2, SPOCK2, CD53, NID1, OLA1, GFRA1, CCL24, RAP1GDS1, TKFC, FMNL1, NEDD8, DEFA1B,
UBXN6, PYGB, RHCG, CLCA1, FLT1, CD177, MAPK14, TUBA4A, LASP1, SPTBN2, RAB3B, UPB1, AKR1C1, EFHD1, TXNDC17, GYG1, BAIAP2L1, TFG, DOCK10, TMEM33, CS, POGLUT1, PPIL1, FUT6, ACAN,
DMP1, ITGAV, NPAP1, IFNA2, PLA2R1, VMO1, APOC4, DMBT1, MCAM, ATP2B1, SCGB1A1, PLA2G3, RPS18, SCAMP3, PIP4K2C, MUC5AC, MB, PRSS57, DNAJB4, SERPINH1, H4C16, GLB1, RPS20, HPSE2, CARD11,
TPI1, CCL3, KAT2A, C1QTNF3, KRT25, TMBIM1, IL12A, H2AC6, VAMP7, TNR, KRT26, EEF1A1, OLFML3, GPX5, RENBP, PLEC, TRIM45, COX5A, AHNAK, MID2, TYK2, PTPRZ1, SERPINA6, CST11, COL9A3,
CLDN2, SLC22A11, ETFB, CR2, RAP1A, SLC5A9, A4GALT, CMTM8, KRT10, BPIFA2, PTPRA, IGLL1, TFIP11, UGDH, LYZL6, CCL15, PKD2, PCSK1N, SPTBN5, ARHGAP1, SDK1, CPNE1, TNFAIP3, ANXA3, MYOF,
EDN1, COL8A1, KRT38, THOC1, NT5E, AURKB, TRHDE, TNFSF10, UBB, EXT2, RUVBL1, MMP17, MPI, BROX, SI, NPC1, UBE2N, PALS1, PLLP, NCSTN, XCL1, EDDM3A, CNMD, EFEMP1, H4C13,
ACTBL2, BPIFB1, FGL1, H2BC5, F2, CETP, ZG16, H2BC11, WIZ, PXDN, HDHD2, KLK12, RAB2A, NDUFB4, HLA-A, PLAUR, YES1, ADSS2, RAB17, LOC81691, MIOX, SERPINB8, RPL15, TOMM40, FLNB,
GALM, GATM, ATP6V1G1, RAC1, PLXNB2, RAB5B, CFAP20, CUL4B, TUFM, CPNE4, TSPAN15, SERPINB5, YWHAZ, TNFSF11, ACVR1B, RPSA, DDAH1, KDM4D, IK, WNT8B, UACA, RPL4, ATP6V1H, IFNL2, KRT24,
SERINC5, COX7A2, XPNPEP1, NPNT, PFAS, TOM1L2, PRXL2B, IRF2BPL, RHOA, HAPLN2, EEF1G, UNC119, H4C9, RAB9A, PF4V1, FCGBP, SELE, ZP3, ADAMTS16, TWSG1, COL6A2, LYRM1, CD93, ECE1, CLN5,
SMPD1, IL10, C1QL4, ATP5PD, GSTM2, KRT12, SMPDL3A, RTN4RL2, GET3, SMOC2, ATP6AP2, KRT73, ADAMTS9, SBSPON, KRT28, SLC7A8, CD151, HMCN2, TUBGCP6, LECT2, FKRP, INPP5A, COL5A2, GANAB, CES2,
RPS13, EPDR1, SERPINA4, ANGPTL1, PTER, PCSK9, C6orf120, DSTN, ART3, HNRNPK, SKP1, ADAMTS7, LILRB2, GNAI1, HSP90AA1, HAPLN4, B3GAT3, IL37, F8, FOLR1, CTH, ADGRG1, IL31, AASDHPPT, PDGFRB,
SELENBP1, SAFB2, ZBTB38, LIFR, ADAM15, HGFAC, WNT2, H2AC12, TPM4, MUC5B, NQO2, APOM, MFAP4, SERPING1, GAS6, H2BC15, PPFIA2, GPM6A, DGCR6, BTN2A2, NME1-NME2, GEN1, SCT, MATN2, PROCR,
IL4R, NAXE, NUDT5, ABHD8, RAB35, SLAMF1, RAB4A, TNFRSF9, KLK6, SMOC1, PABPC1, THAP11, FBN2, KITLG, RAB5A, AGMAT, SEZ6, SPINK2, ATP5MF, CSRP1, VASN, LAD1, FNDC11, AL117481, NRG1,
ITIH3, HBD, IL17D, PM20D2, IMPA1, SUSD2, NAPSA, DAAM2, ADAMTS2, CD300E, H3C8, CLIC5, PLA2G2A, KIF3B, BMPER, DBH, PEBP1, NECTIN2, SDC1, TOR1B, COLEC12, POFUT4, SVIP, RPS19, ADA2,
RBM44, GALNT4, SAR1A, GK, TDP2, HSPG2, GABRB2, CDCA8, RAP2C, CTSZ, VAMP5, MT3, HSPA1A, SFTPB, TAF6L, MAN2B2, GSTP1, CLEC18A, CPNE8, OLFM3, ARF4, MRAS, PLAA, PGAM4, MUC1,
CFB, CCL11, TXNL1, ASIP, COL18A1, FCGR3B, PGLS, HNRNPD, H2AC14, ATP6V1C1, CMTM4, RPS8, LHB, ACE, INKA1, AMELY, PGK1, OPCML, AVP, HJV, C1R, HBE1, USP14, NQO1, MMP3,
CXCL5, CTSS, VWA1, BTG2, MYH13, CNN2, IDUA, CCL4L2, BMP1, NOX3, SLC5A2, SLC5A8, CXCR4, WNT9A, SERPINA12, EHD4, SLIT1, SORL1, FGF2, CPA3, GP1BA, CST9L, IGFBP6, DLG3, USH2A,
APOL4, CHADL, CLCF1, MXRA5, SEPTIN11, CPNE6, PGAM2, SEMA4D, H2AZ2, SLC2A1, TNFSF13, STX7, C8B, CAP1, FBRS, CHI3L2, FAM151A, SPINK13, CHRD, GPIHBP1, IHH, CEP55, SH3GLB1, SDCBP, H4C15,
RPL37A, AMN, TNF, AKR1D1, PPFIBP2, TGFB1, EGFLAM, FN1, FTL, H3-4, ELN, LACRT, REG3A, FSTL3, C1QTNF1, DCTN2, C5, PACSIN2, MAN1A1, KRT74, PLEKHA7, CHMP5, DHRS2, CTSO, EIF6,
H3-3A, CSE1L, TRPV6, PPIAL4C, DEFB4B, ACOT2, ITGB3, DDB1, PMM2, NANS, PDZK1IP1, CPB1, PCK2, COL2A1, CCT6A, CLMP, EIF2A, IL26, PAH, GNAS, CTNND1, QDPR, PVR, FREM1, TMEM38A,
SEMG2, CTSV, RFTN1, CD40LG, IL5RA, BST2, PSMD12, CNTFR, TNFSF14, HLA-B, OXT, EMILIN1, RIMS2, SCN11A, FAU, SLC26A11, PRSS23, YARS1, CHMP2A, RPL28, AQP2, CPA5, RPS25, DYNC2H1, GNG7,
EPN3, KRT1, ETFA, PPP1R7, MSR1, H4C4, TGM1, MYO1B, COL6A1, SYAP1, IVL, POP1, FUCA1, ENPP1, GMPPB, PSMA2, GNB2, SLC25A1, PDGFA, PLSCR4, PRSS36, MYH9, KPNA3, CHD2, EDIL3,
ZBTB18, RPS4X, CBLC, LTA4H, TGM3, PDXP, THBS2, PEF1, SEMA3E, HSPB1, RHOG, CDH1, RPS26, CLIC1, IL22, CXCL12, CARMIL1, CP, NRG2, SOD2, KMO, ACTR2, MUC3A, CFTR, DNAJA1,
FKTN, RRAS2, SLC26A9, ADAMTS15, BLVRB, IRF6, SRSF2, RNASE2, GCNT1, TPRG1L, EPB41L2, PCDHGC3, DNAJA2, PPBP, XPC, LAMA2, STX2, DDX11, KIAA0319L, ERP29, COXFA4, RNASE4, GIP, LMNA, TNFSF12,
HPX, DPP6, LGALS8, PILRA, NAGLU, VPREB3, RAB34, ARHGAP23, UBN2, ADH6, H2BC18, TAGLN2, APOC3, SAT2, RBSN, SRP9, SELENOF, GBA1, TNFAIP6, H4C3, COL24A1, CCL17, GDF9, PGA3, PIGR,
FRK, DPYS, CCN2, MIEN1, CPPED1, KRT3, ANO6, MACROH2A2, KIT, CPA2, DPT, SLK, IAPP, CANX, PRDX6, CCL14, POSTN, CAT, EFTUD2, RPL23, MBD5, ECH1, CEP250, KCNMA1, STK24,
A2ML1, AKR1B1, GP5, VPS25, TMC8, NAPG, NUDT14, NTPCR, DLST, STMN1, SERPINE2, VAMP2, ITIH4, GPC6, ST3GAL4, VAT1, ITM2B, SMURF1, RPL14, PROS1, ABCC11, AAMP, CTSC, HUWE1, AHSA1,
SLC5A12, OLR1, IL17A, UCN, EGF, RRM2B, CPD, ACE2, IL1B, MGAM, MXRA8, FJX1, NYX, ADAMTS13, IL15RA, DERA, DCD, COL12A1, SCN10A, ITGA6, RPL22, LPO, EPHB4, SLC44A2, GGT6,
CRH, COL3A1, MTNAP1, SLF2, PIP, ADH5, DNPEP, DNHD1, SDF4, LPA, THNSL2, GRP, CD82, PKP1, CMPK1, RAB7A, FAM234A, LOX, MMP14, CD40, HLA-DMA, MINDY1, MINK1, SERPINE1, PPP2R1A,
WNT10A, ROBO2, H3C10, IL22RA2, ITGB1, SLC12A9, B3GNT8, ITM2A, ADAMTS20, ANGPT4, S100A6, PSG4, TIAM2, IL13, LDHA, ANGPTL6, IQGAP1, S100B, FAN1, H2BC8, FBLN2, MUC7, KCNG2, SNX29, GARS1,
GPRASP3, CKMT1A, MEGF8, LAMA3, SSR4, CYP4A11, CAPNS1, ATP8A1, GIPC2, BID, CACYBP, TMPRSS11D, STK11, ESAM, RPL9, PSMD14, H2AC17, CRIM1, COL15A1, PCSK6, GHITM, PATE2, FKBP5, VDAC2, ATP6V1D,
STX4, ITGB5, HBM, GUSB, PDHB, PCBP3, SEMA4F, ANXA7, SIN3A, ATP1A3, STK10, PAPPA, COL28A1, SERPINI2, ACLY, ALDH3A2, BTN1A1, PLPP1, SLC6A13, ZP1, CA1, AGAP2, NLRP4, BPNT1, LYNX1,
GALK1, S100A4, MUC16, BMP7, SST, GEMIN4, DBI, FREM2, FH, GNG4, GSR, H1-8, CST8, ARHGDIA, GPD1L, ELAPOR1, C4B, KAZALD1, HNRNPU, IGSF8, PGK2, PSMA6, EPHB1, NUCLEOLIN, F3,
ASPN, PTTG1IP, HNRNPM, CD9, CROCC, MT-ATP6, ECI1, CSK, TNFSF18, SERPINB6, SCUBE1, PABPC1L2A, SNRPB, CHID1, CPNE7, GLOD4, ELFN1, SLC39A4, SNTB2, SCRG1, TFF3, AMY1B, SEC14L3, ARHGDIB, STAU1,
PHB2, KRT14, INSR, IL18BP, SLC1A5, ACADSB, LBP, PSMD11, PSMB3, PCOLCE, PFN1, SLC1A1, SLC7A5, FAM3C, SPPL2A, FKBP2, CMTM7, KRT77, HSPD1, MISO1, UCHL1, VPS35, FAM3B, GREM1, FLG2,
IFNA1, HID1, PLPBP, VIT, RIDA, S100A7, TKT, GPI, PTMA, IAH1, CPB2, VIM, SP4, ALOX12, MAPKAPK2, ITGB2, BRK1, FABP4, BMP10, MAPK3, IDH2, C1QTNF9B, CSPG4, SFRP5, NUDT3,
CMTM2, ATP2B2, ARSD, AMY1A, CD320, C1QC, TMEM256, HPN, KIF3A, ZG16B, ITSN2, CRYAA, FAH, TALDO1, TFPI2, HSPA4, GALNT16, ADAMTSL2, HIRA, CALM2, SPHKAP, SEMA3D, H4C1, SERPINB1, TMIGD2,
ADNP, CIB1, IGFBP7, TG, LAMC3, SNRPD3, DPP3, IGSF11, ACTC1, LRP2, PRTN3, KRT15, DLK2, MSTN, PTPRF, HBS1L, HBB, PKD1, SLC30A7, GSN, PPP1R1A, CDKL1, PCDH11X, GPR15LG, PAPPA2,
PCOLCE2, SEMG1, FTCD, GKN1, PCDH15, PSMD3, LAIR1, LAMA5, RHOQ, MARCKS, P3H1, RAPGEF3, LYZL4, AKR1C4, CPVL, ERBIN, TACSTD2, ABI3BP, SLC3A1, KDSR, CFD, KDELR2, SDSL, C6orf15, IMPG1,
ABCB11, TAC3, CEACAM16, VEGFB, LAP3, SULT1C2, DLG1, ARL6, PDCD10, THY1, ACTR1A, P3H2, RPS5, CAPN5, PPT2, DEFB103B, CD47, AGA, NCKAP1, SCEL, IQCB1, PLA2G7, VASP, NARS1, CALM1,
GAREM2, ARL6IP5, ERP44, TMPRSS6, RPTN, NCCRP1, NAIP, JUP, PSMD1, THBD, TUBB4B, FRMD4B, I3L2F9, KATNIP, HMOX1, WNT5A, FAM162A, H3C4, EPGN, CYSTM1, NT5C, SAA1, TOLLIP, KIF12, CD37,
CRK, H2AX, PTHLH, ANXA1, CTRB2, PRRC2A, MVB12B, IL15, RARS1, SCNN1B, CRISP1, LDHB, RPL11, DSG1, IGLL5, LSR, CCL20, TSLP, DKK1, PGA4, GSTA1, H2AC11, HNRNPDL, ATXN10, AARS1,
UMODL1, MGAT4A, RPL7, GPX2, LAMB2, PF4, TARS1, CD109, ARMC3, IFNK, AHCTF1, DNAJC3, GFPT1, MMP27, HMCN1, RPS14, SUCLA2, GPA33, NCAM1, CXCL14, MYL6B, GLRX3, PSMA3, MATN1, LAMTOR3,
TPMT, ALDH1L1, BCL3, RAB11B, PNP, ANP32B, GPX4, CSTL1, ECM2, LXN, CAPS, TWF2, LOXL3, MMP2, QPCT, RBP5, COPS4, MECP2, PABPC1L2B, GDF5, RPL12, CARHSP1, PLOD2, LIN7A, DDAH2,
SFTPA1, PTGS1, ADAMTS5, TBC1D15, DAG1, IGFBP2, PSMA5, CLDN11, CLIC4, RPN1, GNRH1, NAPEPLD, ENDOU, CLU, C1GALT1C1, CES4A, DUOX2, SPON2, TNFRSF1A, RPS11, RTN3, ROBO4, CAMP, KNL1, EFNB1,
TTBK2, CYFIP1, HPR, CDK13, CAPN2, DDC, ABCC1, ABHD6, AHSG, IFITM3, RPS9, CRTC2, RNF11, HEXB, TNFSF13B, VCAM1, BMPR2, WNT6, HGF, BMP5, ZNF711, SFPQ, RBL2, NRG4, CD300LG,
CNDP2, VPS28, THSD7A, ARPC1A, CD46, NEB, FERMT3, NAGA, TEX264, IFNA7, TPSAB1, CCL15-CCL14, REG1B, ACHE, ENOX1, PLBD2, GMDS, EIF2S1, DDR1, SLC2A5, CES5A, DMXL2, CAPN7, IGFBP5, SELP,
GPR155, ICAM1, PEX1, IMPDH2, PDCD5, PRKCI, PSMD8, IGFL1, METRNL, CLTRN, SCGB1D2, IL23A, ATP6V1B1, TCTN1, PVALB, EGFR, MYO1E, RAB23, BGN, ANGPT1, SPINK8, SLC23A1, CD63, SLC44A4, APLN,
GFUS, COL4A2, GSTT2, MUC19, ANXA4, KIRREL1, ATP6V0D2, SCGB2A1, RRAS, TMC6, HEATR5B, KRT6C, MDH2, WASL, LGALS1, COL8A2, MARCKSL1, BPHL, METRN, IL36G, MFAP5, KICS2, DPYSL2, CTSG, CHIT1,
SERBP1, STXBP1, SLC4A1, MERTK, CASP14, ALDOB, TRIP10, PSMD7, GGCT, HSPA2, PPM1L, DNASE1L1, CRELD2, GRIA4, MMP1, UGGT1, H1-4, DOCK2, GNA11, PRKAR2B, OMD, INHBB, BMP8A, DSC1, SPACA5B,
HBG2, MFAP2, IL24, RNPEP, H2AC1, RAB5C, ILK, CCDC30, PHLDA3, GAPDH, DNM2, DST, IFNL1, SUCNR1, CRP, TMT1A, CHEK1, LY86, PRKAR2A, RSU1, CCT7, ATP6V1B2, HAO2, APOA2, CPA6,
C2, PFKP, SMO, SLAMF6, CACTIN, ALDH1L2, SLC13A3, BPTF, GPT, RAB8B, PEPD, PDIA3, IFNA14, IL7, LAMA1, COMMD1, RYR1, NPC2, CLIC3, MYL6, ADAMTSL4, AQP1, GNB4, SLC3A2, ZSWIM5,
RHOJ, GLIPR2, PA2G4, TGM4, IL1RN, PDZD7, CPXM1, HPRT1, NCOA5, EDF1, RAB2B, RPLP2, AMY1C, PRKAG2, DHX36, GGT2P, HAAO, PPFIA3, CD48, SLC22A8, KRT75, HAMP, CD79B, PSCA, SEMA3C,
BIVM, PTRHD1, GNPDA1, GPLD1, RNASET2, SPP2, INHBA, OLFML2A, H2BC4, RAB11A, HLA-C, TNFSF8, CST5, PDXK, APP, ST3GAL1, ASH1L, SCRN2, DKK3, CIB2, FCGR2A, PPY, PROM1, CNTLN, ACP2,
LEFTY2, CPA4, FCER2, ALAD, PPIA, LOC101060440, NID2, AFP, MAN2B1, EEF1E1, TNN, MUC4, CNTN1, ARPC1B, RYR2, IL20, RUVBL2, NDUFB1, FUT2, C7, SCLT1, SLC22A2, PITPNB, CEACAM6, ACOT11,
BLMH, ADAM10, PKHD1, PFDN2, PKM, PGM1, GNG2, UBA1, SLC25A6, EIF4E, ISLR, PRKCB, ACO1, DSPP, TMED4, ASL, H2BC14, PRKCH, GDF3, RAB15, SNX2, KIF23, PLXDC2, RACGAP1, H4C6,
FGF23, TGFBI, FXYD3, NUMA1, CTSE, STOM, CYP2J2, CLSTN1, SERPINF2, RAB27B, NAPB, SNRPE, AOX1, FREM3, INHBE, LDLR, BMP6, SPACA5, HPGD, GREB1, HLA-DRA, RAN, CTSH, BDH2, ITFG1,
MACROH2A1, EFEMP2, LCN2, GNG10, IGF2R, ENPP3, GSTM3, OSM, CYB5A, C3, CD34, PTGDS, COL11A1, CDHR2, TCN2, ADAMTS3, UTP11, PMVK, ATP6V0A1, UQCRC2, RAB21, GAA, APOL1, ECM1, ADAMTS14,
ARPC5, TOM1L1, EPPIN, SLC26A4, GYPA, ADGRE5, AUP1, C1QBP, NRP1, DHRS4, LCN1, LUZP1, ANPEP, SORD, ARPC5L, SERPINC1, MTMR4, CBR1, TNXB, HYAL1, SH3BGRL2, BTN2A1, C9orf72, ANKFY1, TMPRSS11B,
ALCAM, A5PLQ8, FAM20A, TGFB3, ARL15, APOA5, HLA-E, NDP, BMP8B, C5orf46, IL13RA2, NHLRC3, GAMT, MTHFD1, SSBP1, BCAM, SEMA5A, BPGM, LIPA, MOB1A, CARTPT, MIF, RAB11FIP3, EHD2, PRDX2,
INHA, ZNF420, MTCH2, RAB18, USPL1, OCRL, GSDMD, RDX, ADCY1, SLC22A13, RBP4, ADIPOQ, MUC21, PRKRIP1, IGFBP3, RTN4, FBN1, HSPA12A, NME1, PHIP, HMSD, NRN1L, PAFAH1B3, CPA1, SMIM1,
CBLN4, GLUL, CCL7, LRRC17, KALRN, FGF22, CLTC, RPLP1, RTN4R, CEP131, LILRB4, COL4A1, GPC2, FIBP, SLC12A1, FGF18, DSG2, PSMB2, ANG, PAM, HSD17B12, C11orf52, MEPE, GNAI2, PCK1,
COL4A6, TNFRSF8, AIFM2, C1orf116, C8G, CTBS, IGF2, ULBP2, UCHL3, ESF1, MEST, LAT2, BEND7, FAT1, CSTA, LAMC2, CREG1, COL6A3, PRKDC, COL5A3, ATP1B3, COL7A1, PLTP, TTN, CCL1,
LGI4, SLC6A19, H3C11, SLC5A1, ALPL, SELENOS, TIRAP, SECTM1, ECHS1, VPS4A, LEFTY1, TIMP1, SERPINB10, MTCL3, PGAM1, APOH, MAN2A1, BSG, IRAK4, COBLL1, PGC, GPRC5B, RPL35A, NRG3, RP2,
GPC5, RPS7, CRYAB, CCL23, SNUPN, MSLN, SLC6A14, CXCL10, UBE2NL, DNM3, TRIM36, PATJ, CEACAM8, ENPP4, ALDH1A1, TBC1D21, RPL7A, ARPC3, LCAT, CDC42BPB, STXBP3, AP1M1, IGFL4, UBE2L3, PMPCA,
NUBP1, THRAP3, BST1, HSPE1, H4C5, OTOG, HBZ, PEBP4, KPLCE, SERPINB7, GFOD2, NHERF2, FAS, MYO1D, MITD1, PTGES3, SGSH, NENF, MYH11, APOBR, RPL24, ANXA2, CCL2, DKFZP686D09174, VDAC1,
H2AJ, TMED9, GINM1, KRT78, KRT33A, EIF3K, TIMP2, SPN, RPS29, PRTG, TXNDC5, VCL, MMP15, PITPNA, LIN7C, SPACA3, KLK3, LTB, CRISPLD1, GUCA2A, COL6A5, H2BC6, CCL13, AP1S1, CCL25

Set: Extracellular region part
